TG(18:3(9Z,12Z,15Z)/15:0/22:5(7Z,10Z,13Z,16Z,19Z))
Homo sapiens, Harmonizome dataset HMDB Metabolites of Enzymes

Link: http://www.hmdb.ca/metabolites/HMDB55159
Set type: metabolite
Association: protein-metabolite associations by manual literature curation
Measurement: association by literature curation

Genes (34):
APOA1 APOA4 APOA5 APOB APOC3 APOE CD36 CEL CES1 CETP CPT1A CPT1B CPT2 DGAT1 DGAT2 LIPA LIPC LIPE LIPF LIPG LPL MGLL MOGAT1 MOGAT2 MOGAT3
MTTP P4HB PLB1 PNLIP PNLIPRP1 PNLIPRP2 PNPLA3 PNPLA4 SLC27A1
